choline dehydrogenase activity
Mus musculus, Gene Ontology annotations

Catalysis of the reaction: A + choline = AH(2) + betaine aldehyde.

Identifier: GO:0008812
Parent terms: is a oxidoreductase activity, acting on CH-OH group of donors
Aspect: molecular function
Evidence codes: IBA biological aspect of ancestor; IEA electronic annotation; ISO sequence orthology

Genes annotated directly (1):
- Chdh (choline dehydrogenase): enables, IEA; IBA; ISO
